Organism: Saccharomyces cerevisiae S288C
Source: Saccharomyces Genome Database phenotype annotations

Genes whose perturbation gives this phenotype (1):
- VMA3 (H(+)-transporting V0 sector ATPase subunit c): unspecified, classical genetics PMID:16794315

Phenotype: resistance to chemicals: increased (lejimalide B)
Parent terms: is a resistance to chemicals: increased
